# gonadal mesoderm development

Organism: Caenorhabditis elegans
Source: Gene Ontology annotations
Aspect: biological process
Evidence codes: IMP mutant phenotype

The process whose specific outcome is the progression of the gonadal mesoderm over time, from its formation to the mature structure. The gonadal mesoderm is the middle layer of the three primary germ layers of the embryo which will go on to form the gonads of the organism.

Genes annotated directly (1):
- hnd-1 (Hand transcription factor 1): acts upstream of or within, IMP PMID:12756172

Identifier: GO:0007506
Parent terms: is a developmental process involved in reproduction; is a mesoderm development; is a mesenchyme development; part of gonad development
